Phenotype: hindbrain interneuron
Species: Danio rerio
Database: ZFIN single-gene phenotypes, by affected structure or process
Description: Is a CNS interneuron that is part of the hindbrain.
Identifier: ZFA:0005209
Parent terms: is a CNS interneuron; part of hindbrain
Child terms with annotated genes: MiD2cm (1); MiD3cl (1); MiD3cm (3); RoL2 (3); spiral neuron (1)
Aspect: zebrafish anatomy

Genes whose perturbation gives this phenotype (8):
- brd2a (bromodomain containing 2a): (spatial pattern) AB + MO3-brd2a ZDB-PUB-170528-4; (mislocalised) AB + MO3-brd2a ZDB-PUB-170528-4
- cdh2 (cadherin 2, type 1, N-cadherin (neuronal)): (disorganized) cdh2<tj250a/tj250a> ZDB-PUB-970210-17; (mislocalised) cdh2<fr7/fr7> ZDB-PUB-020716-24; (irregular spatial pattern) cdh2<r210/r210> ZDB-PUB-020716-24
- dcc (DCC netrin 1 receptor): (commissural neuron axon guidance decreased occurrence) dcc<tm272b/tm272b>; j1229aGt (TL) ZDB-PUB-190620-11
- mib1 (MIB E3 ubiquitin protein ligase 1): (increased amount) mib1<ta52b/ta52b> ZDB-PUB-970210-17
- nbeaa (neurobeachin a): (synapse decreased amount) nbeaa<fh364/fh364>; zf206Et (AB/TU) ZDB-PUB-141209-8
- neo1a (neogenin 1a): (decreased amount) WT + MO2-neo1a ZDB-PUB-040415-3
- prdm12b (PR domain containing 12b): (neuron fate specification process quality) WT + MO1-prdm12b ZDB-PUB-140513-348
- slc16a2 (solute carrier family 16 member 2): (decreased amount) AB + MO5-slc16a2 ZDB-PUB-140601-8

Further genes annotated to more specific terms (4):
fmn2b, notch1a, pbx4, hoxb1b
